Phenotype: increased common myeloid progenitor cell number
Species: Mus musculus
Database: Mouse Genome Informatics, Mammalian Phenotype annotations of single-gene genotypes
Description: increased number of progenitor cells committed to myeloid lineage, including the megakaryocyte and erythroid lineages
Identifier: MP:0013891
Synonyms: increased cfu-gemm number
Parent terms: is a abnormal common myeloid progenitor cell morphology

Genes whose perturbation gives this phenotype (5):
- Jam3 (junction adhesion molecule 3): Jam3<tm1Lex>/Jam3<tm1Lex> PMID:19109565
- Tcim (transcriptional and immune response regulator): Tcim<tm1Icle>/Tcim<tm1Icle> PMID:24937306
- Tmigd3 (transmembrane and immunoglobulin domain containing 3): Tmigd3<Tg(H2-K-CALR*)del52Shmd>/0 PMID:27807369
- Zfand2b (zinc finger, AN1 type domain 2B): Zfand2b<tm1Otin>/Zfand2b<tm1Otin> PMID:26692333
- Zfp639 (zinc finger protein 639): Zfp639<tm1.2Jaty>/Zfp639<tm1.2Jaty> PMID:23617998
